Transcription factor: NR1H4 (nuclear receptor subfamily 1 group H member 4)
Species: Homo sapiens
Database: TFLink, small- and large-scale evidence

Targets (372):
MLF2, MNT, SLC25A18, NR0B2, CHKA, TRIM4, STK40, NABP1, TNS2, SREBF2, EFHD1, HSPB1, KNG1, SLIT1, TCAP, C1orf21, SELENBP1, ICAM1, LRIG2, PHYH, MBD4, RELA, TAT, GGA1, POR,
PPARGC1A, ELF3, MFSD1, SRGAP2C, SLC29A1, HRCT1, MRPL18, SREBF1, FAM149A, FLNA, BATF, ABCB11, APBB3, DDIT4, PDIA5, EIF1, MYO18A, TMED9, NDRG2, ABCB4, SERPINA1, SLC27A5, PRODH2, CFDP1, IKBKG,
EXOC3L4, ALDOC, TOP1MT, NFYC, FABP6, ETNK2, HSD17B2, TPPP2, IFT70A, IBTK, CPB2, IQGAP2, GLYATL1, CYP4F3, PNPLA6, CFB, AGPAT3, LGI4, RNF111, CRIP2, XRCC4, SUSD1, GUCD1, ABI2, PTMS,
ITGB5, TBC1D17, ITGB1BP1, KDM8, CDC34, INS-IGF2, SPATA1, FTCD, MPRIP, PPME1, DCN, TMEM63A, UBAC2, LEAP2, U2AF1L4, HSD3B2, ACKR2, KRT13, GLS2, ASPDH, NBPF1, WSB2, INHBE, APOA2, ARHGAP44,
UGT2B4, HINT2, ADH1A, EDN1, NDST1, ELFN1, SARDH, DAPK2, FBXW5, PROK1, SLC51B, MAB21L3, MGAT4B, MFSD2B, SLC39A6, SNX3, MOV10L1, DIXDC1, ZNF175, CYP2D6, NFKB1, GSAP, GCKR, TMBIM1, TMEM8B,
PECR, FRMD6, BAD, VKORC1, ATG10, EHD1, NT5DC3, G6PC1, TOM1, HPN, AQP7, ZNF30, ARHGEF2, CGNL1, CPSF3, CIC, CES3, COL4A2, PSENEN, TCEA2, ZNF780B, SMPD1, TSG101, SLC27A3, IFT122,
SPATA20, C22orf39, SNX17, GIT2, SAA1, ZFP64, NRP1, CRKL, C1orf226, REXO4, SNX31, NAT8, GCGR, ERICH6, UGT2B10, MASP1, POU2AF3, ADSS1, MASP2, PLTP, ELP2, SH3YL1, CDC26, PTRH2, NQO2,
HRG, TCP1, FGF19, TSSC4, UROC1, TNIP1, MAP3K8, TDO2, PYROXD2, ATP6V0C, SLC43A3, DOCK6, MTOR, CYP7A1, SLC16A1, BRINP2, CLPTM1L, PLEC, CTNS, GCK, CELSR1, GLYCTK, RTP3, DALRD3, ACY1,
EFNA1, SERPINC1, PHKA1, RBM23, RUMY2, AJUBA, SERGEF, TCF7L2, DCAF11, ACTN1, PLCG2, NFIC, MAPKAP1, U2SURP, CYB5A, ACIN1, NRL, LRRC49, MT2A, INS, TAF6L, HBS1L, CHPT1, DMGDH, KMT2A,
FBXL19, SELENOO, JUP, CYFIP2, LRRFIP2, PITPNA, APOL3, ZNHIT1, C19orf12, AKT1S1, ALG1L1P, GREB1L, CLMN, TMEM250, SLCO2B1, DEAF1, C1QTNF6, NR1I2, NOS1AP, PTPA, CA14, TACC2, SLC35E3, FLNB, PITPNM1,
TAGLN2, ABCC4, NFKBIA, SUMF2, TMBIM6, PPP2R1B, ANG, TNS1, NBR1, ECH1, MLH3, AMBP, PGCKA1, LPCAT3, SH3D19, CAPN2, CA5A, NDUFAF3, HIRA, MYL11, B9D1, EPHA1, TMEM220, LTBP3, CAPN15,
SLC10A1, UST, RILP, ITSN2, ARNT, SHPK, PTPRM, CCNL1, HDDC2, FLVCR2, HPS1, CAST, SPG21, BAZ1B, POLN, ECHDC2, ZNF512B, TPST2, GPLD1, ADH1B, IFT140, CYP3A43, RNASE4, PIERCE2, KLF11,
NOTUM, ZSCAN5A, TGFBI, PFKFB1, C2CD3, SLC35A4, TTC7B, HEG1, PRPF4, AGXT, RGS3, TM4SF4, FNDC5, TUBE1, TMPRSS6, CYP2E1, PLG, SHTN1, DAPK1, LTBP1, LOC730098, HORMAD2, SLCO1B3, MPDZ, CCPG1,
PTP4A2, SYBU, C8G, GPRC5C, AADAT, TBC1D10B, CSAD, AGT, SPIN1, SCARB1, FCAMR, CDK5RAP2, RBP4, STK11, MCC, TXNDC5, C3, FASN, KLF13, VEGFA, PLIN4, UBC, MVD, NTAN1, ZNF444,
PPAT, PLA2G6, ITIH3, EIF2B4, CIBAR1, MPC1, MROH7, NTHL1, TRAM1, EPDR1, SDC1, SEC14L2, CNPY1, ALDH2, ZMIZ2, CPT2, CDH23, TIE1, ALDH3A2, SLC43A1, MPST, BICDL1
